GO term: beta-D-galactose catabolic process via UDP-galactose, Leloir pathway
Species: Schizosaccharomyces pombe
Database: Gene Ontology annotations
Description: The chemical reactions and pathways resulting in the breakdown of beta-D-galactose, via the intermediate UDP-galactose.
Identifier: GO:0033499
Synonyms: galactose breakdown via UDP-galactose; galactose catabolism via UDP-galactose; galactose degradation via UDP-galactose; Leloir Pathway
Parent terms: is a galactose catabolic process; is a organophosphate metabolic process; is a carbohydrate derivative metabolic process
Aspect: biological process
Evidence codes: EXP inferred from experiment; IC inferred by curator; IEA electronic annotation

Genes annotated directly (4):
- gal1 (galactokinase Gal1): involved in, EXP PMID:21075050
- gal10 (UDP-glucose 4-epimerase/aldose 1-epimerase Gal10): involved in, EXP PMID:21075050; IEA
- gal7 (galactose-1-phosphate uridylyltransferase Gal7): involved in, EXP PMID:21075050; IEA
- pgm1 (phosphoglucomutase): involved in, IC
